Organism: Homo sapiens
Source: DSigDB
Evidence: text mining of abstracts

Genes named with it (9):
- LGALS4 (galectin 4): PMID 21368278, 20139970, 23057675, 20878781, 21930245, 21317429
- BCL2 (BCL2 apoptosis regulator): PMID 25005804, 24100999, 21562496, 19879873, 21163134, 22110660
- SETD2 (SET domain containing 2, histone lysine methyltransferase): PMID 21947297, 21336723, 21187066, 23391420, 24095869
- CDT1 (chromatin licensing and DNA replication factor 1): PMID 20066497, 23909136, 20094661, 20094661, 20225656, 20225656
- HPD (4-hydroxyphenylpyruvate dioxygenase): PMID 22005458, 24376756, 22975505, 20496887, 21532595, 21963597
- TP53 (tumor protein p53): PMID 21920000, 23416977, 22766503, 24139988, 21344396, 21904777
- CASP3 (caspase 3): PMID 21920000, 25005804, 22244588, 20596674, 22131152, 22131152
- CSF3 (colony stimulating factor 3): PMID 20637882, 21729566, 21073974, 21460870, 23134856, 23134856
- ATP1B1 (ATPase Na+/K+ transporting subunit beta 1): PMID 22345518, 21977905, 21336027, 21336027, 21980563

Compound: etoposide
